regulation of cell-cell adhesion
Bos taurus, Gene Ontology annotations

Any process that modulates the frequency, rate or extent of attachment of a cell to another cell.

Identifier: GO:0022407
Parent terms: is a regulation of cell adhesion
Regulates: regulates cell-cell adhesion
Child terms with annotated genes: negative regulation of cell-cell adhesion (98); positive regulation of cell-cell adhesion (155); regulation of cell-cell adhesion mediated by integrin (8); regulation of homotypic cell-cell adhesion (22); regulation of heterotypic cell-cell adhesion (15); regulation of cell-cell adhesion involved in gastrulation (6); regulation of synaptic membrane adhesion (1); regulation of leukocyte cell-cell adhesion (189); regulation of homophilic cell adhesion (1); regulation of cell-cell adhesion mediated by cadherin (11)
Aspect: biological process
Evidence codes: IEA electronic annotation; ISS sequence or structural similarity

Genes annotated directly (2):
- FUT7 (fucosyltransferase 7): involved in, ISS
- SFN (stratifin): involved in, ISS; IEA

Genes annotated directly: involved in, IEA (7):
EPHA7, PODXL, EPHA3, JAK2, SRC, EFNA5, ZDHHC2

Further genes annotated to more specific terms (247):
A0A3Q1LT19, A0AAF6ZA83, ABCA12, ABL1, ADA, ADAM19, ADAMTS18, ADGRG1, ADIPOQ, AGER, AIF1, AKNA, AKT1, ALOX12, ALOX5, AMBRA1, ANXA1, APOA1, ARG1, ARG2, ASCL2, ASS1, B2M, B4GALNT2, BCL6,
BMI1, BMP4, BMP6, BMP7, BOLA-DMB, BOLA-DOA, BOLA-DQA2, BOLA-DQB1, BOLA-DRA, BOLA-DRB2, BOLA-DRB3, BRD2, CARD11, CAV1, CBLB, CCDC88B, CCL5, CD27, CD274, CD276, CD28, CD3E, CD40LG, CD44, CD47,
CD5, CD6, CD69, CD80, CD81, CD9, CDH1, CEBPB, CELA2, CHST2, CITED2, CSK, CTLA4, CYRIB, DAPL1, DENND6A, DLG5, DOCK8, DPP4, DUSP10, EFNB2, EMILIN2, EP300, EPCAM, EPHA4,
ETS1, F11R, F1MUR8, FADD, FBXO38, FCHO1, FERMT3, FGA, FGG, FGL1, FOXJ1, FOXO3, FOXP3, FSTL3, FUT4, FUT6, FUT9, FYN, G5E5T5, GATA3, GCNT1, GCNT2, GLI3, GLMN, GPNMB,
GTPBP4, HHLA2, HSPD1, HSPH1, ICOS, ICOSLG, IGF1, IGF2, IGFBP2, IHH, IL10, IL12A, IL12B, IL12RB1, IL15, IL1A, IL1B, IL21, IL23A, IL2RA, IL4, IL4I1, IL6, IL6ST, IL7,
ILDR2, IRAK1, IRF1, ITGB2, JAG1, JAK3, KAT5, KLF4, LAG3, LAPTM5, LAX1, LCK, LEP, LGALS9, LOC507201, LOC615045, LOXL3, MAD2L2, MAPK7, MDGA1, MIA3, MMRN1, NCKAP1L, NF2, NFAT5,
NFKBIZ, NKAP, NLRP3, NOD2, NODAL, NOS3, NOTCH1, NOTCH4, NR4A3, P00974, PAG1, PCK1, PDCD1, PDCD1LG2, PIEZO1, PIK3R6, PKP1, PKP3, PLA2G2D3, PLA2G5, PLAUR, PLPP3, PPM1F, PPP3CA, PRKAR1A,
PRKCA, PRKCD, PRKG1, PTPN22, PTPN23, PTPRC, PTPRU, PYCARD, RAG1, RASAL3, RASGRP1, RC3H1, RC3H2, RELA, RHOA, RHOH, RIPOR2, RNASE10, SART1, SCRIB, SDC4, SELE, SELP, SERPINE2, SH2B3,
SHH, SIRPA, SKAP1, SMAD7, SOCS1, SOCS5, SOX12, ST3GAL4, STAT5A, STAT5B, SWAP70, SYK, TBX21, TFRC, TGFB1, TIGIT, TIPE2, TMEM131L, TMIGD2, TMX1, TNFRSF13C, TNFRSF21, TNFSF11, TNFSF14, TNFSF4,
TNFSF9, TRAF6, TWSG1, TYK2, UFL1, VAV1, VNN1, VPS33B, VSIG4, VSIR, VTCN1, WNK1, WNT1, XBP1, YTHDF2, YWHAG, ZAP70, ZBTB1, ZC3H12A, ZC3H8, ZDHHC21, ZP3
